# mucolipidosis III alpha/beta

Organism: Xenopus laevis
Source: Alliance of Genome Resources disease annotations
Evidence codes: IEA electronic annotation

A mucolipidosis that has material basis in mutation in the gene encoding the alpha/beta-subunits precursor gene of GLcNAc-phosphotransferase.

Associated genes (2):
- gnptab.L (N-acetylglucosamine-1-phosphate transferase subunits alpha and beta L homeolog): implicated via orthology, IEA based on GNPTAB (Hsa)
- gnptab.S (N-acetylglucosamine-1-phosphate transferase subunits alpha and beta S homeolog): implicated via orthology, IEA based on GNPTAB (Hsa)

Identifier: DOID:0080071
Synonyms: ML III; ML IIIA; ML III alpha/beta; mucolipidosis III; mucolipidosis IIIA; mucolipidosis type 3 A
Parent terms: is a autosomal recessive disease; is a mucolipidosis; is a glycoproteinosis
